GO term: positive regulation of neural precursor cell proliferation
Species: Xenopus laevis
Database: Gene Ontology annotations
Description: Any process that activates or increases the frequency, rate or extent of neural precursor cell proliferation.
Identifier: GO:2000179
Parent terms: is a positive regulation of cell population proliferation; is a regulation of neural precursor cell proliferation
Regulates: positively regulates neural precursor cell proliferation
Aspect: biological process
Evidence codes: IEA electronic annotation; ISS sequence or structural similarity

Genes annotated directly (2):
- rassf10.L (Ras association (RalGDS/AF-6) domain family (N-terminal) member 10 L homeolog): acts upstream of or within, ISS
- kdm1a.L (lysine (K)-specific demethylase 1A L homeolog): acts upstream of or within, IEA
